DGIdb Drug Targets 2026
Organism: Homo sapiens
Source: Harmonizome
Sets of proteins targeted by drugs by data aggregation

## EPIDERMAL GROWTH FACTOR
Genes: EGF, EGFR

## ZOFENOPRIL
Genes: ACE

## METOPROLOL TARTRATE
Genes: NPY1R, ADRB1

## NORMAL SALINE
Genes: BDNF

## DENOPAMINE
Genes: ADRB1, DRD2

## BM213
Genes: C5AR1

## EUGENOL
Genes: ALDH1A1

## PFI-1
Genes: BRD4

## INT-767
Genes: GPBAR1, NR1H4

## ML218
Genes: CACNA1I, CACNA1G, CACNA1H

## CPPHA
Genes: GRM5

## DBET6
Genes: BRD4

## CEPHRADINE
A cephalosporin with a methyl substituent at position 3, and a (2R)-2-amino-2-cyclohexa-1,4-dien-1-ylacetamido substituent at position 7, of the cephem skeleton. (Chemical Entities of Biological Interest Ontology, CHEBI_3547)
Genes: ABCC3, ABCC4, ABCC2

## EFONIDIPINE
Genes: CACNA1H, AR

## PL37
Genes: MME, ANPEP

## TOLVAPTAN
Genes: AVPR2, AVPR1A, AR

## SYROSINGOPINE
Genes: P4HB, IDH1, EHMT2, AR

## ANTI-ANDROGEN
Genes: FST, AKR1C3, PIK3CG, AR

## NAXIFYLLINE
Genes: ADORA1

## ACT-1014-6470
Genes: C5AR1

## APELIN-17
Genes: APLNR

## LUXEPTINIB
Genes: BTK, FLT3, IDH1, TP53

## MAP855
Genes: MAP2K1, BRAF

## RESCINNAMINE
Genes: ACE, SLC18A2, KDM4A, GMNN, EHMT2

## INDACATEROL MALEATE
Genes: ADRB2

## OSIP339391
Genes: ADORA2B

## DEXAMETHASONE DIPROPIONATE
Genes: AR

## VPC23019
Genes: S1PR3, S1PR1

## METHYLTHIOURACIL
A 9,11,15-octadecatrienoic acid that has formula C5H6N2OS. (Chemical Entities of Biological Interest Ontology, CHEBI_82346)
Genes: AR

## JPE1375
Genes: C5AR1

